myotube differentiation involved in skeletal muscle regeneration (GO:0014908)
Homo sapiens, miEAA, GO Annotations indirect mature

microRNAs (6):
hsa-miR-31-5p, hsa-miR-6809-5p, hsa-miR-126-5p, hsa-miR-6838-3p, hsa-miR-4795-3p, hsa-miR-182-5p
